# CENPJ

Organism: Homo sapiens
Source: miEAA, miRTarBase mature

microRNAs (14):
hsa-miR-4753-3p, hsa-miR-6833-3p, hsa-miR-1236-3p, hsa-miR-6809-3p, hsa-miR-16-5p, hsa-miR-6837-3p, hsa-miR-193b-3p, hsa-miR-6515-3p, hsa-miR-6754-3p, hsa-miR-4768-5p, hsa-miR-412-3p, hsa-miR-197-3p, hsa-miR-3160-5p, hsa-miR-15a-5p
